# integral component of mitochondrial inner membrane

Organism: Homo sapiens
Source: Harmonizome dataset GO Cellular Component Annotations 2015
Set type: cellular component

The component of the mitochondrial inner membrane consisting of the gene products that have some part that penetrates at least one leaflet of the membrane bilayer. This component includes gene products that are buried in the bilayer with no exposure outside the bilayer. (Gene Ontology, GO_0031305)

Genes (15):
- COA1 (cytochrome c oxidase assembly factor 1)
- COA3 (cytochrome c oxidase assembly factor 3)
- COX18 (cytochrome c oxidase assembly factor COX18)
- ETFDH (electron transfer flavoprotein dehydrogenase)
- L2HGDH (L-2-hydroxyglutarate dehydrogenase)
- MCU (mitochondrial calcium uniporter)
- MCUB (mitochondrial calcium uniporter dominant negative subunit beta)
- MCUR1 (mitochondrial calcium uniporter regulator 1)
- PPOX (protoporphyrinogen oxidase)
- PTPMT1 (protein tyrosine phosphatase mitochondrial 1)
- SMDT1 (single-pass membrane protein with aspartate rich tail 1)
- TIMM17A (translocase of inner mitochondrial membrane 17A)
- TIMM17B (translocase of inner mitochondrial membrane 17B)
- TIMM23 (translocase of inner mitochondrial membrane 23)
- TMEM11 (transmembrane protein 11)

Link: http://amigo.geneontology.org/amigo/term/GO:0031305
